# Lobstein Disease

Organism: Homo sapiens
Source: Enrichr library DisGeNET
Set type: genes associated with a disease
Resource: https://www.disgenet.org

Genes (9):
- COL1A2 (collagen type I alpha 2 chain)
- SMPD3 (sphingomyelin phosphodiesterase 3)
- CRTAP (cartilage associated protein)
- P3H1 (prolyl 3-hydroxylase 1)
- COL1A1 (collagen type I alpha 1 chain)
- PLA1A (phospholipase A1 member A)
- PLS3 (plastin 3)
- SPARC (secreted protein acidic and cysteine rich)
- SMAD4 (SMAD family member 4)
